pyrimidine nucleobase transmembrane transporter activity
Mus musculus, Gene Ontology annotations

Enables the transfer of pyrimidine nucleobases, one of the two classes of nitrogen-containing ring compounds found in DNA and RNA, from one side of a membrane to the other.

Identifier: GO:0005350
Synonyms: pyrimidine base transmembrane transporter activity
Parent terms: is a nucleobase transmembrane transporter activity
Child terms with annotated genes: uracil transmembrane transporter activity (3); pyrimidine- and adenosine-specific:sodium symporter activity (5)
Aspect: molecular function
Evidence codes: ISO sequence orthology; ISS sequence or structural similarity

Genes annotated directly (2):
- Slc28a1 (solute carrier family 28 (sodium-coupled nucleoside transporter), member 1): enables, ISO
- Aqp9 (aquaporin 9): enables, ISS; ISO

Further genes annotated to more specific terms (6):
- Slc28a2 (solute carrier family 28 (sodium-coupled nucleoside transporter), member 2)
- Slc28a2b (solute carrier family 28 member 2b)
- Slc28a3 (solute carrier family 28 (sodium-coupled nucleoside transporter), member 3)
- Slc29a1 (solute carrier family 29 (nucleoside transporters), member 1)
- Slc29a2 (solute carrier family 29 (nucleoside transporters), member 2)
- Slc29a3 (solute carrier family 29 (nucleoside transporters), member 3)
